Transcription factor: SOX6 (SRY-box transcription factor 6)
Species: Homo sapiens
Database: ChEA3 tissue library, adipose
Content: genes co-expressed with the factor in samples of this tissue

Co-expressed genes (300):
STON2, RP11-47I22.4, TPRXL, PKD1L1, LRRTM2, BCLAF3, CENPC, HRNR, ZNF99, KCNMB3, ESCO1, PON3, BRD7P2, ZNF257, CTD-3006G17.2, ANKUB1, ZNF559, SAMD5, PCDHA4, CTD-3105H18.18, UBN2, PLD1, SPTBN4, EPHA10, AMT,
XXBAC-B562F10.11, RBM14-RBM4, LILRA5, MYO3A, MAFA, PIGFP2, CCP110, IFITM5, OR4K8P, RP11-420K14.9, PRPF38AP2, EIF1P3, HNRNPA1P4, ZNF80, ACTBP8, IFT172, VWA5B2, AHSP, RP11-480I12.9, CH17-184J24.1, RP11-87C12.2, TEKT3, ANXA2P2, RP11-20I23.1, RP4-791C19.1,
RP11-307A17.2, ZFP62, FRG1EP, TRPV3, OLR1, RP11-603J24.9, SNORC, PLPPR3, OR5BK1P, ZNF101, SCNN1A, FAM120C, PHACTR1, LATS1, AGO3, PCDHB5, DNAJC2, RFFL, PHF8, FTH1P10, SLC16A10, RSBN1L, SHPRH, MYCL, MAST3,
BBS9, RHEX, ZEB2, MARF1, FRYL, NCOA1, SLC18A2, NAIP, STAP2, ARMH3, RAB11FIP1, PDE3A, ASPHD2, NOVA2, UBE2Q2P2, MBNL3, H4C9, DMD, RPP14, PTPN21, MMAA, TPD52, ZNF445, LCLAT1, TFDP2,
UTRN, ZNF430, CYB5R2, KRT8P12, RUBCNL, DISP2, ARID2, SBK1, AFF2, ZNF248, TLK1, RBMS3, ARFGEF3, SEPTIN1, BLOC1S3, MAP3K12, ABCA8, POC5, BPTF, NIPBL, NCOA2, TMEM192, TTC21A, ZMYM2, PEX39,
MAN1A2, TAF5, ARID1B, SCD5, VCPIP1, MXD3, CREBRF, RP11-561B11.2, ASXL2, CDH12, VPS26C, GTF2IP20, FLT3LG, ICE2, RBM27, ADGRD1, LONRF2, RPS6KA3, CFLAR, CCDC144BP, CDC42P6, DIP2A, IL17RA, TMCC2, VPS13D,
BAZ2B, ANKRD36C, ERI2, CRYBG3, IL16, ZBTB48, RGS12, PATJ, KYNU, PHC3, MAST4, RALGAPA2, CDON, ZFC3H1, RCOR2, LBX2, NFIA, PHF14, SIK2, KIAA1614, OSBPL7, FRMD4B, ZNF471, PCDH9, CHD9,
KCNA4, DTYMK, SYNE1, PGS1, KMT2A, TLK2, LPP, MACF1, RORA, GAB1, ZNF687, TOR1B, SPTBN1, NFIB, ZNF704, RGMA, GMCL1, ZNF329, ZNF37BP, KMT2C, PTPRS, AOC4P, BOD1L1, SYNE2, HERC1,
PPP1R12B, FBXO15, ZCCHC2, WNK1, KIF13A, ABCA6, B4GALNT2, FGF13, ANKRD12, ERVW-1, N4BP2L2, SLC10A5, TAOK3, VPS8, SOS2, POU2F1, CFAP69, RP11-536C10.3, EBF1, PTPRQ, FCRL5, SLFN12L, GOLGB1, AHNAK, ARNT,
ATF7IP, AKIRIN1P1, CAPS2, CCSER1, DNAH6, ZNF506, WDR89, MPV17L, TNS1, BSDC1, MDM4, ADAM32, ABCA10, ASH1L, ZNF426, ATP9A, STIL, BCL2, PPP1R9A, DOCK4, TIGD1, BLTP1, PBX1, SIK3, ESR2,
MTX3, RREB1, AP002962.1, DLG2, SOX5, SMG1, KAT6A, CCDC169, KCNC4, FYB2, INO80C, PRDM2, TNRC6C, WDPCP, MARCHF8, PDZD2, FPR2, KDM6A, C3, RNF213, PCM1, CYP46A1, ZNF429, PTRH2, MTO1,
ZNF532, PREX2, FBXL2, REL, EFCAB6, ERBB4, APC, JAK2, ZNF208, CTCFL, PTPRE, PPIP5K2, NOPCHAP1, KALRN, ABCA9, RP11-484L7.2, EPPIN, CPQ, REC8, RP11-124L9.2, CCDC30, TJP1, TRAPPC3L, TPH2, ZSWIM9
